GO term: U7 snRNP
Species: Sus scrofa
Database: Gene Ontology annotations
Description: A ribonucleoprotein complex that contains the U7 snRNA and is required for the 3'-end processing of replication-dependent histone pre-mRNAs.
Identifier: GO:0005683
Synonyms: snRNP U7
Parent terms: is a small nuclear ribonucleoprotein complex
Aspect: cellular component
Evidence codes: IBA biological aspect of ancestor; IEA electronic annotation; ISS sequence or structural similarity

Genes annotated directly (2):
- SNRPE (small nuclear ribonucleoprotein polypeptide E): part of, IEA; ISS
- LSM11 (LSM11, U7 small nuclear RNA associated): part of, IBA; IEA

Genes annotated directly: part of, IEA (4):
LOC100624586 LSM10 SNRPF SNRPG
